# SAM complex

Organism: Bos taurus
Source: Gene Ontology annotations
Aspect: cellular component
Evidence codes: IBA biological aspect of ancestor; IEA electronic annotation

A large complex of the mitochondrial outer membrane that mediates sorting of some imported proteins to the outer membrane and their assembly in the membrane; functions after import of incoming proteins by the mitochondrial outer membrane translocase complex.

Genes annotated directly (4):
- MTX1 (metaxin 1): part of, IEA; IBA
- MTX2 (metaxin 2): part of, IEA
- MTX3 (metaxin 3): part of, IEA
- SAMM50 (SAMM50 sorting and assembly machinery component): part of, IBA

Identifier: GO:0001401
Synonyms: mitochondrial sorting and assembly machinery complex; TOB complex
Parent terms: is a mitochondrial outer membrane translocase complex
